MEF2B
Homo sapiens, Enrichr library Enrichr Submissions TF-Gene Coocurrence

Set type: genes that most often occur with a transcription factor in gene lists submitted by users
Resource: http://amp.pharm.mssm.edu/Enrichr

Genes (299):
ABCB1, ADA, ADAM8, ADM, AHNAK, ALDOC, ANGPTL4, ANK1, APOE, ARHGAP22, ARID3A, ASF1B, ASNS, ASS1, ATF3, ATF5, ATP2A3, AURKB, BACH2, BBC3, BCL11A, BCL2L1, BCL3, BCL6, BHLHA15,
BHLHE40, BHLHE41, BIRC5, BLNK, BTG2, BUB1B, C3, CACNA1A, CACNA1H, CCL5, CCN2, CCNB1, CCND3, CD19, CD22, CD37, CD40, CD44, CD74, CD79A, CD79B, CD83, CDH23, CDK6, CDKN1A,
CDKN3, CEBPA, CEBPB, CEBPD, CELSR1, CHAC1, CHD6, CHEK2, CIITA, CITED2, COL1A1, COLEC11, CPA4, CPNE5, CREB3L1, CSTB, CXCL10, CXCR4, DBP, DDIT3, DDIT4, DDR2, DERL3, DLC1, DOK3,
DPYSL2, DUSP1, DUSP2, E2F1, E2F2, EAF2, EBF1, EFNA2, EGR1, EGR2, EGR3, ELF3, EPHX1, EPS8L2, ERF, ESR1, ETS1, FADS1, FANCA, FCHO1, FCRLA, FGFR1, FN1, FOS, FOSB,
FOSL1, FOSL2, FOXC2, FOXM1, FOXP1, FSCN1, FZD9, GADD45B, GDF15, GFI1, GLI1, GPNMB, H1-2, H2AX, HECA, HES1, HHAT, HIC1, HMGA1, HMOX1, HOOK1, HOOK2, HOOK3, HSPA1A, HSPB1,
ICAM1, ID1, ID2, ID3, IER3, IFI30, IKZF1, IL21R, IRF1, IRF4, IRF5, IRF7, IRF8, IRS2, ISG20, ISYNA1, ITGAL, ITGB2, ITM2C, JDP2, JUN, JUNB, JUND, KCNAB2, KCNH2,
KCNH4, KHSRP, KLF2, KLF4, KLF5, KLF6, KRT7, LAT, LAT2, LCP1, LGALS1, LGALS12, LGALS3, LMNA, LMO2, LOXL2, LRIG1, LTB, MAFB, MAFF, MEF2C, MEF2D, MELTF, MIF, MKI67,
MLF2, MLXIPL, MMP25, MRTFA, MTHFD2, MXD3, MYB, MYBL2, MYC, NAPSA, NCOA3, NCOR2, NDRG1, NEURL1, NFATC1, NFIL3, NFKB2, NFKBIA, NKX21, NOTCH1, NPPC, NR1D1, NR4A1, NR4A2, NR4A3,
NR5A1, NUPR1, PAX5, PDPK1, PGF, PHGDH, PIM1, PKN1, PLAGL1, PLCG2, PLK1, PLXNB2, POLR1B, POLR1G, POU2AF1, POU2F2, PPARG, PPP1R15A, PRDM1, PRG2, PRKCB, PRKCD, PRKCSH, PRNP, PSAT1,
PTGS2, PTP4A3, PTPRCAP, PXDN, PYCR1, RAD51, RARA, RARG, RASGRP2, RELB, RFX2, RGS18, RGS3, RHBDF2, RORA, RRM2, RUNX1, RUNX3, SELPLG, SEMA6B, SERPINB8, SERPINH1, SFN, SGK1, SGK3,
SH2B2, SIX5, SLC16A3, SLC1A5, SLC6A9, SLC7A5, SLCO4A1, SLPI, SMIM29, SNAI3, SOAT2, SOCS1, SOCS3, SPHK1, SPI1, SPIB, SPP1, STAT1, STAT4, STAT5A, STC2, SYTL1, TCF3, TCF7L2, TESC,
TFEB, TGFB1, TGIF1, THBS1, THY1, TINAGL1, TK1, TLR9, TNFAIP3, TNFRSF13C, TNNI3, TOP2A, TRIB3, TRPM2, TSC22D3, TXNIP, UHRF1, UPP1, VDR, VEGFA, VPREB3, VSIG2, XBP1, ZFP36
